Organism: Homo sapiens
Source: Enrichr library GeDiPNet 2023
Set type: genes associated with a disease
Resource: http://gedipnet.bicnirrh.res.in/

Genes (10):
ATP1A1, ATP2B3, CACNA1D, CACNA1H, CLCN2, CLCNKB, CYP11B1, CYP11B2, FAM131A, SLC12A3

Gene list: Conn Syndrome
